Structure: adult aorta
Species: Drosophila melanogaster
Database: Alliance of Genome Resources curated wild-type expression
Description: The anterior portion of the adult dorsal vessel. It consist of a slender, thin walled tube extending from the heart, through the thorax and neck and into the occipital region of the head. At its junction with the heart it is widened to form a triangular chamber. From there it runs anteriorly, directly above the gut and beneath the median dorsal muscles of the thorax and finally opens into the hemocoel behind the brain. The open end is a funnel-shaped structure, the aortic funnel which is attached to the median occipital ridge. A pair of muscles (muscle 16) extend from the terminal opening at the anterior end, through the esophageal foramen of the brain to the frontal pulsatile organ (FBbt:00003175). The wall of the aorta is thin and lacks muscle striations.
Identifier: FBbt:00003153
Parent terms: is a multicellular structure; part of adult dorsal vessel

Genes expressed here (3):
- Ndae1 (Na[+]-driven anion exchanger 1): (adult stage, immunohistochemistry) PMID:16284119
- Ubx (Ultrabithorax): (pupal stage, immunohistochemistry) PMID:16284119
- Ih (I[[h]] channel): (pupal stage P6, immunohistochemistry) PMID:16284119; (pupal stage P7, immunohistochemistry) PMID:16284119
